Organism: Homo sapiens
Source: DGIdb

Targets (27):
- CDK8 (cyclin dependent kinase 8): DTC
- PRKD2 (protein kinase D2): DTC
- PRKX (protein kinase cAMP-dependent X-linked catalytic subunit): DTC
- LRRK2 (leucine rich repeat kinase 2): DTC
- CYP3A4 (cytochrome P450 family 3 subfamily A member 4): DTC
- AKT1 (AKT serine/threonine kinase 1): DTC
- CHEK2 (checkpoint kinase 2): DTC
- CLK4 (CDC like kinase 4): DTC
- PRKACA (protein kinase cAMP-activated catalytic subunit alpha): DTC
- RPS6KB1 (ribosomal protein S6 kinase B1): DTC
- MAP4K4 (mitogen-activated protein kinase kinase kinase kinase 4): DTC
- GATA2 (GATA binding protein 2): CIViC
- CYP2D6 (cytochrome P450 family 2 subfamily D member 6 (gene/pseudogene)): DTC
- PRKD3 (protein kinase D3): DTC
- AURKB (aurora kinase B): DTC
- CDK5 (cyclin dependent kinase 5): DTC
- ROCK2 (Rho associated coiled-coil containing protein kinase 2): inhibitor; ChEMBL, DTC, GuideToPharmacology
- PRKCD (protein kinase C delta): DTC
- PRKCG (protein kinase C gamma): DTC
- AKT3 (AKT serine/threonine kinase 3): DTC
- PRKACB (protein kinase cAMP-activated catalytic subunit beta): DTC
- SGK2 (serum/glucocorticoid regulated kinase 2): DTC
- ROCK1 (Rho associated coiled-coil containing protein kinase 1): inhibitor; ChEMBL, DTC, GuideToPharmacology, TTD
- DAPK3 (death associated protein kinase 3): DTC
- CDK7 (cyclin dependent kinase 7): DTC
- PRKCQ (protein kinase C theta): DTC
- RPS6KA3 (ribosomal protein S6 kinase A3): DTC

Compound: FASUDIL
